# spine synapse (GO:0106033)

Organism: Mus musculus
Source: miEAA, GO Annotations indirect mature

microRNAs (8):
mmu-miR-26a-5p, mmu-miR-9-5p, mmu-let-7b-5p, mmu-miR-223-3p, mmu-miR-340-5p, mmu-miR-30e-5p, mmu-miR-425-5p, mmu-miR-324-3p
